Disease: autosomal recessive spinocerebellar ataxia 29
Species: Homo sapiens
Database: Alliance of Genome Resources disease annotations
Description: An autosomal recessive cerebellar ataxia characterized by delayed motor development in early infancy followed by difficulty walking due to an ataxic gait or inability to walk, hypotonia, and variably impaired intellectual development that has material basis in homozygous or compound heterozygous mutation in the VPS41 gene on chromosome 7p14.
Identifier: DOID:0070410
Synonyms: Barakat-van Ham-Kaya syndrome; BAVAHAKA; NEDHCA; neurodevelopmental disorder with hypotonia and cerebellar ataxia; SCAR29
Parent terms: is a autosomal recessive cerebellar ataxia
Evidence codes: IAGP association of genotype and phenotype

Associated genes (1):
- VPS41 (VPS41 subunit of HOPS complex): implicated, IAGP
